Gene class: Skin - Fibroblasts_2 (cell type enriched in tissue)
Species: Homo sapiens
Database: Human Protein Atlas

Genes (89):
- ADRA1B (adrenoceptor alpha 1B)
- ANGPTL1 (angiopoietin like 1)
- C2 (complement C2)
- CADM3 (cell adhesion molecule 3)
- CADPS (calcium dependent secretion activator)
- CCBE1 (collagen and calcium binding EGF domains 1)
- CD248 (CD248 molecule)
- CD276 (CD276 molecule)
- CD99 (CD99 molecule (Xg blood group))
- CD99L2 (CD99 molecule like 2)
- CES1 (carboxylesterase 1)
- CFD (complement factor D)
- CILP (cartilage intermediate layer protein)
- COL6A2 (collagen type VI alpha 2 chain)
- COL6A3 (collagen type VI alpha 3 chain)
- CPZ (carboxypeptidase Z)
- CST3 (cystatin C)
- CTSK (cathepsin K)
- CYB5R3 (cytochrome b5 reductase 3)
- DCN (decorin)
- ELANE (elastase, neutrophil expressed)
- ELN (elastin)
- EMILIN2 (elastin microfibril interfacer 2)
- EMX2 (empty spiracles homeobox 2)
- F10 (coagulation factor X)
- FAM180B (family with sequence similarity 180 member B)
- FBLN1 (fibulin 1)
- FBLN2 (fibulin 2)
- FBN1 (fibrillin 1)
- FKBP10 (FKBP prolyl isomerase 10)
- FSTL1 (follistatin like 1)
- FUCA2 (alpha-L-fucosidase 2)
- GSC (goosecoid homeobox)
- GSN (gelsolin)
- HSPB2 (heat shock protein family B (small) member 2)
- IGFBP5 (insulin like growth factor binding protein 5)
- IGFBP6 (insulin like growth factor binding protein 6)
- IL16 (interleukin 16)
- ISLR (immunoglobulin superfamily containing leucine rich repeat)
- JDP2 (Jun dimerization protein 2)
- LOX (lysyl oxidase)
- LRFN5 (leucine rich repeat and fibronectin type III domain containing 5)
- LRP3 (LDL receptor related protein 3)
- LRRN4CL (LRRN4 C-terminal like)
- MAMDC2 (MAM domain containing 2)
- MAP1A (microtubule associated protein 1A)
- MFAP5 (microfibril associated protein 5)
- MMP2 (matrix metallopeptidase 2)
- MYADM (myeloid associated differentiation marker)
- NAA60 (N-alpha-acetyltransferase 60, NatF catalytic subunit)
- NAGLU (N-acetyl-alpha-glucosaminidase)
- NTN1 (netrin 1)
- NTNG2 (netrin G2)
- OLFML3 (olfactomedin like 3)
- OMD (osteomodulin)
- OS9 (OS9 endoplasmic reticulum lectin)
- OSR2 (odd-skipped related transciption factor 2)
- PCOLCE2 (procollagen C-endopeptidase enhancer 2)
- PDGFRL (platelet derived growth factor receptor like)
- PDZRN4 (PDZ domain containing ring finger 4)
- PIGT (phosphatidylinositol glycan anchor biosynthesis class T)
- PKD1L2 (polycystin 1 like 2 (gene/pseudogene))
- PLBD2 (phospholipase B domain containing 2)
- PLPP3 (phospholipid phosphatase 3)
- PODN (podocan)
- PSAP (prosaposin)
- RAMP2 (receptor activity modifying protein 2)
- RENBP (renin binding protein)
- SCARA5 (scavenger receptor class A member 5)
- SCARF2 (scavenger receptor class F member 2)
- SDK1 (sidekick cell adhesion molecule 1)
- SERPINA5 (serpin family A member 5)
- SHISA4 (shisa family member 4)
- SLC1A7 (solute carrier family 1 member 7)
- SLIT3 (slit guidance ligand 3)
- SOD3 (superoxide dismutase 3)
- SP5 (Sp5 transcription factor)
- TAFA5 (TAFA chemokine like family member 5)
- TBX5 (T-box transcription factor 5)
- TCN2 (transcobalamin 2)
- TIMP2 (TIMP metallopeptidase inhibitor 2)
- TMEM252 (transmembrane protein 252)
- TNXB (tenascin XB)
- TSPAN4 (tetraspanin 4)
- USP18 (ubiquitin specific peptidase 18)
- VASN (vasorin)
- XPNPEP2 (X-prolyl aminopeptidase 2)
- ZBTB47 (zinc finger and BTB domain containing 47)
- ZNF469 (zinc finger protein 469)
